Organism: Canis lupus familiaris
Source: Gene Ontology annotations
Aspect: molecular function
Evidence codes: IBA biological aspect of ancestor; IEA electronic annotation

Genes annotated directly (2):
- GRM2: enables, IBA; IEA
- GRM3: enables, IBA

GO term: group II metabotropic glutamate receptor activity
A G protein-coupled receptor that is activated by trans-1-aminocyclopentane-1,3-dicarboxylic acid (t-ACPD) and inhibits adenylate cyclase activity.
Identifier: GO:0001641
Parent terms: is a adenylate cyclase inhibiting G protein-coupled glutamate receptor activity
